# U6 snRNA binding

Organism: Xenopus tropicalis
Source: Gene Ontology annotations
Aspect: molecular function
Evidence codes: IBA biological aspect of ancestor; IEA electronic annotation; ISS sequence or structural similarity

Binding to a U6 small nuclear RNA (U6 snRNA).

Genes annotated directly (5):
- larp7 (La ribonucleoprotein domain family member 7): enables, ISS
- lsm4 (LSM4 homolog, U6 small nuclear RNA and mRNA degradation associated): enables, IBA
- prpf4 (pre-mRNA splicing tri-snRNP complex factor PRPF4): enables, IBA
- prpf8 (pre-mRNA processing factor 8): enables, IEA
- rbm22 (RNA binding motif protein 22): enables, ISS

Identifier: GO:0017070
Parent terms: is a snRNA binding
